Organism: Homo sapiens
Source: DisGeNET, all sources
Class: Disease or Syndrome

Score below 0.1, mostly text-mined (198):
REN, APOE, PIK3CA, PIK3CB, PIK3CD, PIK3CG, CCL2, CDKN1B, FOXO3, NOS2, NOS3, ISYNA1, ACTB, AGT, CDK1, CETP, S1PR1, GABPA, HMGB1, HMOX1, IL6, MMP9, NFE2L2, PCNA, SERPINF1,
POLD1, MAPK3, TAGLN, TGFB1, TRPC1, MBD2, ADIPOQ, RNF10, NOXA1, SIRT1, MIR21, AGTR1, AKT1, ANGPT2, BMP2, BMP3, BSG, TSPO, CALCA, CASP1, CAV1, CD36, CD59, CDK4, CDK9,
CHGA, CLU, MAPK14, CTNNB1, CTSK, CTSL, CTSS, DAPK1, DAPK3, DBN1, DCN, DDX5, DOCK2, S1PR3, EFNB2, ELN, EPHB4, EPO, EZH2, F10, FHL2, FMOD, GATA4, GATA6, GDNF,
GIP, GJA1, HDAC2, HGF, HIF1A, HMGB2, IFI27, IFI35, IFNG, CCN1, IL1B, IRF1, JAK3, KCNN4, LEP, LGALS1, MARCKS, SMAD3, MFAP4, MMP14, MSRA, MT-CO2, MYO1F, MYBPH, MYH11,
MYO1E, NFKB1, NPPC, NUCB2, SERPINE1, PDZK1, PECAM1, PLAU, PPARG, PRKAA1, PRKAA2, PRKAB1, PRKG1, MAPK6, PSMD9, PTCH1, PTEN, PTGER2, PTGS2, PTPN1, PTPRJ, REST, S100A12, S100B, SELE,
SELP, SOS1, STAT3, STIM1, SUV39H1, TGM2, TNF, TP53, UCP2, VEGFA, VWF, XBP1, NR4A3, PEA15, TNFSF12, CREG1, NRP1, KAT2B, NR1I2, IER3, KLF4, MFN2, NR1H3, RAD50, SPRY1,
SEMA3A, SPAG11B, CIB1, ZNRD2, DCTN6, NFAT5, MMRN1, KDM6B, SIRT3, ANGPTL2, PLA2G15, POLDIP2, SERP1, SETD2, TMED7, CKLF, TNFRSF12A, SARAF, DYM, KDM3A, ACSS2, PNPLA2, NOD2, AKT1S1, ACCS,
CAVIN1, CELIAC5, TICAM2, ENTPD8, MIR126, MIR145, MIR146A, MIR155, MIR22, MIR221, MIR222, MIR223, MIR29A, MIR320A, MIR33A, TNFSF12-TNFSF13, PLF, NCF1, SPAG11A, CCR2, TMED7-TICAM2, MTCO2P12, H3P23

Disease: Neointimal hyperplasia
UMLS: C4049446
